# rRNA binding

Organism: Dictyostelium discoideum
Source: Gene Ontology annotations
Aspect: molecular function
Evidence codes: IBA biological aspect of ancestor; IDA direct assay; IEA electronic annotation; ISS sequence or structural similarity

Binding to a ribosomal RNA.

Genes annotated directly (3):
- mrd1 (RNA recognition motif-containing protein RRM): enables, ISS
- bxdc1 (brix domain-containing protein): enables, IEA; ISS; IBA
- DDB_G0269284 (hypothetical protein): enables, IDA PMID:27997579

Genes annotated directly: enables, IBA (8):
- DDB_G0272090 (hypothetical protein)
- DDB_G0279835 (hypothetical protein)
- DDB_G0280487 (hypothetical protein)
- DDB_G0288609 (hypothetical protein)
- DDB_G0289235 (hypothetical protein)
- emg1 (hypothetical protein)
- mrps7
- rps5 (40S ribosomal protein S5)

Genes annotated directly: enables, IEA (9):
- imp4 (U3 small nucleolar ribonucleoprotein protein)
- mrpl6
- rpl23a (S60 ribosomal protein L23a)
- bxdc5 (brix domain-containing protein)
- imp3 (U3 small nucleolar ribonucleoprotein protein)
- DDB_G0273771 (hypothetical protein)
- rpl9 (60S ribosomal protein L9)
- DDB_G0273295 (hypothetical protein)
- bxdc2 (brix domain-containing protein)

Genes annotated directly: enables, IEA; IBA (4):
mrpl16, mrps4, ppan, rps9

Further genes annotated to more specific terms (12):
utp23, pop4, DDB_G0267572, DDB_G0269762, rpl23, DDB_G0281839, DDB_G0289415, rpl5, rplP0, mrpl11, rpl12, mrpl14

Identifier: GO:0019843
Parent terms: is a RNA binding
Child terms with annotated genes: 5S rRNA binding (2); rRNA primary transcript binding (4); large ribosomal subunit rRNA binding (7); small ribosomal subunit rRNA binding (2)
